Organism: Homo sapiens
Source: GTRD 20.06 (part 3 of 5)
Method: at least one ChIP-seq meta-cluster of the factor in the promoter, -1000 to +100 bp from the transcription start site

Bound genes, continued:
ENSG00000279611, ENSG00000279613, ENSG00000279617, ENSG00000279631, ENSG00000279673, ENSG00000279689, ENSG00000279691, ENSG00000279692, ENSG00000279708, ENSG00000279716, ENSG00000279742, ENSG00000279753, ENSG00000279775, ENSG00000279781, ENSG00000279791, ENSG00000279799, ENSG00000279809, ENSG00000279821, ENSG00000279840, ENSG00000279879, ENSG00000279886, ENSG00000279901, ENSG00000279908, ENSG00000280020, ENSG00000280040,
ENSG00000280050, ENSG00000280087, ENSG00000280129, ENSG00000280132, ENSG00000280161, ENSG00000280186, ENSG00000280187, ENSG00000280194, ENSG00000280211, ENSG00000280233, ENSG00000280303, ENSG00000280325, ENSG00000280331, ENSG00000280367, ENSG00000280417, ENSG00000280426, ENSG00000280530, ENSG00000280571, ENSG00000280607, ENSG00000280675, ENSG00000280717, ENSG00000280734, ENSG00000280852, ENSG00000280890, ENSG00000280893,
ENSG00000280916, ENSG00000280987, ENSG00000281010, ENSG00000281311, ENSG00000281348, ENSG00000281501, ENSG00000281548, ENSG00000281880, ENSG00000282033, ENSG00000282199, ENSG00000282278, ENSG00000282413, ENSG00000282527, ENSG00000282682, ENSG00000282827, ENSG00000282836, ENSG00000282840, ENSG00000282933, ENSG00000282940, ENSG00000282996, ENSG00000283010, ENSG00000283143, ENSG00000283189, ENSG00000283224, ENSG00000283233,
ENSG00000283251, ENSG00000283321, ENSG00000283352, ENSG00000283411, ENSG00000283430, ENSG00000283515, ENSG00000283528, ENSG00000283529, ENSG00000283563, ENSG00000283580, ENSG00000283590, ENSG00000283635, ENSG00000283663, ENTPD1-AS1, ENTPD3-AS1, ENTPD4, ENTPD5, ENTPD6, ENTPD7, ENTPD8, ENTR1, ENTREP2, ENTREP3, ENY2, EOGT,
EOLA1, EOLA1-DT, EOLA2, EOLA2-DT, EP300, EP300-AS1, EP400P1, EPAS1, EPB41, EPB41L1, EPB41L2, EPB41L4A, EPB41L4A-DT, EPB41L4B, EPB41L5, EPC1, EPC1-AS1, EPC2, EPCIP-AS1, EPDR1, EPG5, EPHA1, EPHA10, EPHA4, EPHA5,
EPHA5-AS1, EPHA6, EPHA7, EPHA8, EPHB1, EPHB2, EPHB3, EPHB4, EPHB6, EPHX1, EPHX2, EPHX3, EPIST, EPM2A, EPM2A-DT, EPM2AIP1, EPN1, EPN2, EPO, EPOR, EPPK1, EPRS1, EPS15, EPS15L1, EPS8,
EPS8L1, EPS8L2, EPSTI1, ERBB2, ERBB3, ERBB4, ERBIN, ERC1, ERC2, ERCC1, ERCC3, ERCC4, ERCC6, ERCC6L, ERCC6L2, ERCC6L2-AS1, ERCC8, ERF, ERFE, ERG, ERG28, ERGIC1, ERGIC3, ERH, ERI1,
ERI2, ERI3, ERICH1, ERICH6, ERICH6-AS1, ERLEC1, ERLIN1, ERLIN2, ERMAP, ERMARD, ERMP1, ERO1A, ERO1B, ERP29, ERP44, ERRFI1, ERVK3-1, ESAM, ESAM-AS1, ESCO1, ESCO2, ESD, ESF1, ESPL1, ESPN,
ESPNL, ESR1, ESR2, ESRP2, ESRRA, ESRRB, ESS2, ESYT2, ESYT3, ETAA1, ETFA, ETFB, ETFBKMT, ETFDH, ETFRF1, ETHE1, ETNK1, ETNK1-DT, ETNK2, ETNPPL, ETS1, ETS2, ETV2, ETV3, ETV4,
ETV5, ETV6, EVA1A, EVA1B, EVA1C, EVC, EVI5, EVI5L, EVPL, EVX1, EVX1-AS, EWSAT1, EWSR1, EXD1, EXD2, EXD3, EXO1, EXO5, EXOC1, EXOC2, EXOC3, EXOC3L4, EXOC5, EXOC7, EXOG,
EXOSC1, EXOSC3, EXOSC4, EXOSC5, EXOSC7, EXOSC8, EXT1, EXT2, EXTL2, EXTL3, EXTL3-AS1, EYA1, EYA2, EYA4, EZH1, EZH2, EZR, EZR-AS1, F11R, F12, F2R, F2RL1, F2RL3, F3, F7,
F8, FA2H, FAABTP, FAAP100, FAAP20, FABP3, FABP5, FABP5P3, FADS1, FADS2, FADS3, FADS6, FAF1, FAF2, FAHD1, FAHD2A, FAHD2B, FAIM, FAIM2, FALEC, FAM107A, FAM107B, FAM110A, FAM110C, FAM114A1,
FAM114A2, FAM117A, FAM117B, FAM120A, FAM120AOS, FAM120B, FAM120C, FAM124A, FAM131A, FAM131B, FAM131B-AS2, FAM131C, FAM133A, FAM133B, FAM135A, FAM135A-AS1, FAM13A, FAM13B, FAM13C, FAM149A, FAM149B1, FAM151B, FAM151B-DT, FAM161A, FAM161B,
FAM162A, FAM167A, FAM168A, FAM168B, FAM169A, FAM169BP, FAM171A1, FAM171A2, FAM171B, FAM174A-DT, FAM174B, FAM174C, FAM181A, FAM181A-AS1, FAM181B, FAM184A, FAM185A, FAM187A, FAM193B, FAM199X, FAM204A, FAM20B, FAM20C, FAM216A, FAM217B,
FAM219B, FAM21EP, FAM220A, FAM221A, FAM221B, FAM222A, FAM222B, FAM227A, FAM227B, FAM228A, FAM228B, FAM229A, FAM229B, FAM234A, FAM240C, FAM241A, FAM241B, FAM24B, FAM3A, FAM3B, FAM3C, FAM43A, FAM47E, FAM47E-STBD1, FAM50A,
FAM50B, FAM53A, FAM53B, FAM76A, FAM76B, FAM78B, FAM81A, FAM86B1, FAM86B3P, FAM86C1P, FAM86C2P, FAM86DP, FAM86EP, FAM86FP, FAM86GP, FAM86HP, FAM86JP, FAM86KP, FAM86MP, FAM89A, FAM91A1, FAN1, FANCA, FANCB, FANCD2,
FANCE, FANCG, FANCI, FANCL, FANK1, FAR1, FAR2, FARP1, FARP2, FARS2, FARSA, FAS, FASN, FASTK, FASTKD3, FASTKD4, FASTKD5, FAT1, FAU, FAUP4, FAXC, FBF1, FBL, FBLN1, FBLN2,
FBLN5, FBLN7, FBN1, FBN1-DT, FBN2, FBN3, FBP1, FBRS, FBRSL1, FBXL12, FBXL13, FBXL14, FBXL15, FBXL16, FBXL17, FBXL18, FBXL19, FBXL19-AS1, FBXL2, FBXL20, FBXL3, FBXL5, FBXL7, FBXL8, FBXL9P,
FBXO10, FBXO11, FBXO15, FBXO17, FBXO2, FBXO21, FBXO22, FBXO24, FBXO25, FBXO28, FBXO3, FBXO30, FBXO31, FBXO33, FBXO34, FBXO34-AS1, FBXO36, FBXO38, FBXO39, FBXO4, FBXO41, FBXO42, FBXO43, FBXO45, FBXO46,
FBXO48, FBXO5, FBXO7, FBXW11, FBXW2, FBXW4, FBXW5, FBXW7, FBXW8, FCGRT, FCHO1, FCHO2, FCHSD1, FCHSD2, FCSK, FDFT1, FDX2, FDXR, FECH, FEM1B, FEN1, FENDRR, FER, FER1L4, FERMT1,
FERMT2, FERMT3, FES, FEV, FEZ2, FEZF1-AS1, FFAR4, FGD1, FGD3, FGD4, FGD5-AS1, FGD6, FGF11, FGF12-AS2, FGF13, FGF13-AS1, FGF14-AS2, FGF14-IT1, FGF18, FGF19, FGF2, FGF22, FGF5, FGF7, FGF8,
FGF9, FGFR1, FGFR1OP2, FGFR2, FGFR3, FGFR4, FGFRL1, FGGY, FGR, FH, FHAD1, FHIP1A, FHIP1A-DT, FHIP1B, FHIP2B, FHL1, FHL1P1, FHL2, FHL3, FHOD1, FHOD3, FIBCD1, FIBIN, FIBP, FICD,
FIG4, FIGN, FIGNL1, FILIP1L, FIP1L1, FIS1, FITM1, FITM2, FIZ1, FJX1, FKBP10, FKBP11, FKBP15, FKBP1A, FKBP2, FKBP3, FKBP4, FKBP7, FKBP8, FKBPL, FKRP, FLCN, FLG-AS1, FLI1, FLII,
FLJ13224, FLJ30679, FLJ33534, FLJ38576, FLNA, FLNB, FLNC, FLOT1, FLOT2, FLT3, FLT3LG, FLT4, FLVCR1, FLVCR1-DT, FLVCR2, FLYWCH1, FLYWCH2, FMC1, FMC1-LUC7L2, FMN1, FMN2, FMNL1, FMNL2, FMNL3, FMR1,
FMR1-AS1, FN1, FN3K, FN3KRP, FNBP1, FNBP1L, FNBP4, FNDC10, FNDC11, FNDC3A, FNDC3B, FNDC4, FNDC5, FNIP1, FNIP2, FNTA, FNTB, FO704657.1, FOCAD-AS1, FOS, FOSB, FOSL1, FOSL2, FOXA1, FOXA3,
FOXB2, FOXC1, FOXC2, FOXD1, FOXD3, FOXD3-AS1, FOXE1, FOXF1, FOXF2, FOXI1, FOXI3, FOXJ1, FOXJ2, FOXJ3, FOXK1, FOXK2, FOXL1, FOXL2NB, FOXM1, FOXN1, FOXN2, FOXN3, FOXN3-AS1, FOXN3P1, FOXN4,
FOXO1, FOXO1B, FOXO3, FOXP1, FOXP2, FOXP4, FOXP4-AS1, FOXQ1, FOXR1, FOXRED1, FOXRED2, FPGS, FPGT, FPGT-TNNI3K, FRA10AC1, FRAS1, FRAT1, FRAT2, FRG1, FRG1-DT, FRG1BP, FRG1HP, FRMD3, FRMD3-AS1, FRMD4A,
FRMD4B, FRMD5, FRMD6, FRMD6-AS1, FRMD8, FRMPD1, FRS2, FRS3, FRY, FRZB, FSAF1, FSCN1, FSCN2, FSD1, FSD1L, FSIP2, FST, FSTL1, FSTL3, FTCD, FTCDNL1, FTH1, FTL, FTSJ1, FTSJ3,
FUBP1, FUBP3, FUCA1, FUCA2, FUNDC2, FUOM, FURIN, FUS, FUT8, FUT9, FUZ, FXN, FXR1, FXYD5, FXYD6, FXYD6-FXYD2, FXYD7, FYCO1, FYN, FYRD1, FYTTD1, FZD10, FZD10-AS1, FZD2, FZD3,
FZD4, FZD4-DT, FZD5, FZD6, FZD7, FZD8, FZD9, FZR1, G0S2, G2E3, G3BP1, G3BP2, G6PC3, G6PD, GAA, GAB1, GAB3, GABARAP, GABARAPL1, GABARAPL2, GABBR1, GABBR2, GABPA, GABPB1, GABPB2,
GABRA2, GABRB3, GABRP, GABRQ, GAD1, GAD2, GADD45A, GADD45B, GADD45G, GADD45GIP1, GADL1, GAK, GAL, GALC, GALE, GALK1, GALNS, GALNT1, GALNT11, GALNT12, GALNT13, GALNT14, GALNT16, GALNT18, GALNT2,
GALNT3, GALNT6, GALNT7-DT, GALNT9, GALNTL6, GALR2, GALT, GAMT, GAN, GANAB, GANC, GAPDH, GAPVD1, GAREM1, GAREM2, GARIN5A, GARNL3, GARRE1, GARS1, GART, GAS1, GAS2, GAS2L1, GAS2L1P2, GAS2L3,
GAS5, GAS6, GAS6-DT, GAS7, GASK1A, GATA2, GATA3, GATA3-AS1, GATA4, GATA5, GATA6, GATA6-AS1, GATAD2A, GATAD2B, GATC, GATD1, GATD1-DT, GATM, GBA1, GBA1LP, GBA2, GBE1, GBGT1, GBP5, GBX1,
GCA, GCAT, GCATP1, GCAWKR, GCC1, GCC2, GCC2-AS1, GCDH, GCFC2, GCGR, GCH1, GCHFR, GCK, GCLC, GCLM, GCN1, GCNT1, GCNT2, GCOM1, GDA, GDAP1, GDAP1L1, GDAP2, GDE1, GDF1,
GDF11, GDF5, GDF7, GDF9, GDI1, GDI2, GDNF, GDPD1, GDPD5, GDPGP1, GEM, GEMIN4, GEMIN5, GEMIN6, GEMIN7, GEMIN8, GEN1, GET1, GET3, GET4, GFAP, GFER, GFI1, GFI1B, GFM1,
GFOD1, GFOD2, GFOD3P, GFPT1, GFPT2, GFRA1, GFRA2, GFRA3, GFUS, GFY, GGA1, GGA2, GGA3, GGACT, GGCTP1, GGCX, GGH, GGN, GGNBP2, GGPS1, GGT7, GGTA1, GHET1, GHR, GID8,
GIGYF2, GINS2, GINS3, GINS4, GIPC1, GIPC2, GIPC3, GIPR, GIT1, GIT2, GJA3, GJB2, GJC1, GJC2, GJD2, GJD2-DT, GK, GK5, GKAP1, GLB1, GLB1L, GLB1L3, GLCCI1, GLCE, GLDN,
GLE1, GLG1, GLI1, GLI2, GLI3, GLI4, GLIPR1L2, GLIPR2, GLIS1, GLIS2, GLIS3, GLMN, GLMP, GLOD4, GLP1R, GLRB, GLRX2, GLRX3, GLRX5, GLS, GLS2, GLT8D2, GLTC1, GLTP, GLUD1,
GLUD1P2, GLUD1P3, GLUD2, GLUL, GLYCTK, GM2A, GMCL1, GMCL2, GMDS, GMDS-DT, GMEB1, GMEB2, GMFB, GMFG, GMIP, GMNC, GMNN, GMPPA, GMPPB, GMPR, GMPS, GNA11, GNA12, GNA13, GNAI1,
GNAI2, GNAL, GNAO1, GNAO1-DT, GNAQ, GNAS, GNAS-AS1, GNAT1, GNAT2, GNAZ, GNB1, GNB1-DT, GNB1L, GNB2, GNB4, GNB5, GNE, GNG12, GNG4, GNG5, GNG7, GNL1, GNL2, GNL3, GNL3L,
GNPAT, GNPDA1, GNPDA2, GNPNAT1, GNPTAB, GNPTG, GNRHR2, GNS, GOLGA1, GOLGA2, GOLGA3, GOLGA4, GOLGA5, GOLGA7, GOLGA7B, GOLGA7B-DT, GOLGA8A, GOLIM4, GOLM1, GOLM2, GON7, GOPC, GORAB, GORAB-AS1, GORASP1,
GORASP2, GOSR2, GOT1, GOT1-DT, GOT2, GPAA1, GPALPP1, GPAM, GPANK1, GPAT3, GPAT4, GPATCH11, GPATCH2L, GPATCH8, GPBP1, GPBP1L1, GPC1, GPC1-AS1, GPC2, GPC4, GPC5-AS1, GPC6, GPCPD1, GPD1L, GPD2,
GPER1, GPHN, GPHRA, GPHRB, GPI, GPM6A, GPM6B, GPN1, GPN3, GPR107, GPR108, GPR12, GPR137, GPR137B, GPR137C, GPR139, GPR143, GPR146, GPR153, GPR155, GPR156, GPR157, GPR160, GPR161, GPR162,
GPR17, GPR176, GPR176-DT, GPR180, GPR19, GPR199P, GPR27, GPR3, GPR37, GPR39, GPR4, GPR6, GPR83, GPR85, GPR89P, GPRASP1, GPRC5A, GPRC5B, GPRC5C, GPRIN1, GPRIN2, GPS1, GPS2, GPS2P2, GPSM1,
GPSM2, GPSM3, GPT, GPT2, GPX1, GPX3, GPX4, GRAMD1A, GRAMD1B, GRAMD1C, GRAMD2A, GRAMD2B, GRAMD4, GRB10, GRB14, GRB2, GREB1L, GREB1L-DT, GREM1-AS1, GREM2, GRHL1, GRHL3, GRHPR, GRIA2, GRID1,
GRID1-AS2, GRID2, GRID2IP, GRIFIN, GRIK4, GRIN1, GRIN2B, GRIN2C, GRIN3B, GRINA, GRIPAP1, GRK2, GRK3, GRK3-AS1, GRK4, GRK5, GRK6, GRM2, GRM4, GRM6, GRM7, GRM8, GRN, GRP, GRPEL1,
GRPEL2, GRSF1, GRTP1, GRWD1, GS1-24F4.2, GSAP, GSDMA, GSDMD, GSDME, GSE1, GSEC, GSK3A, GSK3B, GSK3B-DT, GSKIP, GSN, GSPT1, GSR, GSS, GSTA4, GSTK1, GSTM2, GSTM3, GSTM4, GSTM5,
GSTO1, GSTO2, GSTP1, GSTZ1, GSX1, GSX2, GTF2A1, GTF2A1-AS1, GTF2A2, GTF2B, GTF2E2, GTF2F1, GTF2F2, GTF2H1, GTF2H2C, GTF2H3, GTF2H5, GTF2I, GTF2IP12, GTF2IP4, GTF2IRD1, GTF2IRD1P1, GTF3A, GTF3C1, GTF3C2,
GTF3C2-AS2, GTF3C4, GTF3C5, GTF3C6, GTPBP1, GTPBP2, GTPBP3, GTPBP4, GTPBP6, GTPBP8, GTSE1, GTSE1-DT, GUCD1, GUCY1A1, GUCY1B1, GUK1, GULP1, GUSB, GUSBP1, GUSBP11, GUSBP2, GUSBP5, GVQW3, GXYLT1, GXYLT1P7,
GXYLT2, GYG1, GYS1, GZF1, H1-0, H1-10, H1-2, H1-4, H1-8, H1-9P, H2AC10P, H2AC11, H2AC15, H2AC16, H2AC17, H2AC20, H2AC21, H2AC25, H2AC6, H2AC7, H2AC8, H2AJ, H2AZ1, H2AZ2, H2AZ2-DT,
H2BC10, H2BC11, H2BC12, H2BC15, H2BC17, H2BC21, H2BC26, H2BC3, H2BC4, H2BC5, H2BC6, H2BC7, H2BC8, H3-3A, H3-3B, H3-4, H3C1, H3C10, H3C12, H3C13, H3C4, H3C6, H3C8, H3C9P, H3P36,
H3P43, H4C1, H4C11, H4C16, H4C4, H4C5, H4C8, H6PD, HAAO, HABP2, HABP4, HACD1, HACD2, HACD3, HACD4, HACE1, HACL1, HACL2, HADH, HADHA, HADHB, HAGH, HAGHL, HAGLR, HAND2,
HAND2-AS1, HAP1, HAPLN1, HAPLN2, HAPLN4, HAPSTR1, HAPSTR2, HAR1B, HARBI1, HARS1, HARS2, HAS2-AS1, HAS3, HASPIN, HAUS2, HAUS3, HAUS4, HAUS5, HAUS5-DT, HAUS6, HAUS7, HAUS8, HAX1, HBEGF, HBM,
HBP1, HBS1L, HCCS, HCCS-DT, HCFC1, HCFC1R1, HCFC2, HCG18, HCG20, HCG25, HCG9, HCN1, HCN2, HCN3, HCRTR1, HDAC1, HDAC10, HDAC11, HDAC11-AS1, HDAC2, HDAC3, HDAC4, HDAC4-AS1, HDAC5, HDAC6,
HDAC7, HDAC9, HDDC2, HDDC3, HDGF, HDGFL3, HDHD2, HDHD3, HDHD5, HDHD5-AS1, HDIP1, HDLBP, HEATR3, HEATR5A, HEATR5A-DT, HEBP1, HEBP2, HECA, HECTD1, HECTD2, HECTD4, HECW1, HECW2, HEG1, HEIH,
HELLS, HELT, HELZ, HELZ2, HEMK1, HEMK2, HENMT1, HERC1, HERC2P2, HERC3, HERC5, HERC6, HERPUD1, HERPUD2, HERPUD2-AS1, HES4, HES5, HES6, HEXA, HEXA-AS1, HEXB, HEXD, HEXIM1, HEXIM2, HEXIM2-AS2,
HEY1, HEY2, HEY2-AS1, HEYL, HFM1, HGFAC, HGH1, HGS, HGSNAT, HHAT, HHEX, HHIP, HHIP-AS1, HIBADH, HIBCH, HIC1, HIF1A, HIF1A-AS3, HIF1AN, HIF3A, HIGD1A, HIGD2A, HILPDA, HILPDA-AS1, HINFP,
HINT2, HIP1, HIP1R, HIPK1, HIPK1-AS1, HIPK2, HIPK3, HIRA, HIRIP3, HIST1H3B, HIST1H3C, HIVEP1, HIVEP2, HJURP, HK1, HK2, HK2-DT, HLA-A, HLA-B, HLA-DMA, HLA-F, HLA-F-AS1, HLCS, HLCS-AS1, HLF,
HLTF, HM13, HM13-AS1, HMBOX1, HMBS, HMCES, HMCN1, HMCN2, HMG20A, HMG20B, HMGA1, HMGA2, HMGB1, HMGB2, HMGB3, HMGB3P22, HMGCL, HMGCLL1, HMGCR, HMGCS1, HMGN1, HMGN2, HMGN3, HMGN3-AS1, HMGN4,
HMGXB3, HMGXB4, HMMR, HMOX1, HMOX2, HMX2, HMX3, HNF4A, HNF4G, HNMT, HNRNPA0, HNRNPA1, HNRNPA2B1, HNRNPA3, HNRNPAB, HNRNPC, HNRNPD, HNRNPDL, HNRNPF, HNRNPH1, HNRNPH3, HNRNPK, HNRNPL, HNRNPLL, HNRNPM,
HNRNPR, HNRNPU, HNRNPUL1, HNRNPUL2, HNRNPUL2-BSCL2, HOMER1, HOMER2, HOMER3, HOMEZ, HOOK1, HOOK2, HOOK3, HORMAD1, HORMAD2, HORMAD2-AS1, HOTAIRM1, HOXA-AS3, HOXA1, HOXA10, HOXA11-AS, HOXA13, HOXA2, HOXA3, HOXA4, HOXA5,
HOXA6, HOXA7, HOXA9, HOXB-AS1, HOXB-AS3, HOXB2, HOXB3, HOXB4, HOXB5, HOXB6, HOXB7, HOXB8, HOXB9, HOXC-AS1, HOXC-AS2, HOXC10, HOXC13, HOXC13-AS, HOXC6, HOXC8, HOXC9, HOXD1, HOXD10, HOXD11, HOXD13,
HOXD3, HOXD8, HOXD9, HP1BP3, HPCA, HPCAL1, HPCAL4, HPF1, HPGD, HPN, HPRT1, HPS1, HPS3, HPS4, HPS5, HPSE, HRAS, HRH1, HRK, HROB, HS1BP3, HS2ST1, HS3ST1, HS3ST2, HS3ST3A1,
HS3ST4, HS3ST5, HS3ST6, HS6ST1, HS6ST3, hsa-mir-423, HSBP1, HSBP1L1, HSCB, HSD11B1-AS1, HSD11B1L, HSD17B1-AS1, HSD17B10, HSD17B12, HSD17B14, HSD17B4, HSD17B6, HSD17B8, HSD3B7, HSD52, HSDL1, HSDL2, HSF1, HSF2, HSF2BP,
HSF4, HSF5, HSP90AA1, HSP90AB1, HSP90B1, HSPA12A, HSPA12A-AS1, HSPA14, HSPA1B, HSPA2, HSPA2-AS1, HSPA4, HSPA4L, HSPA5-DT, HSPA6, HSPA8, HSPA9, HSPB1, HSPB6, HSPB9, HSPBAP1, HSPBP1, HSPD1, HSPE1, HSPE1-MOB4,
HSPG2, HTATIP2, HTATSF1, HTD2, HTR1B, HTR5A, HTR5BP, HTR7, HTR7P1, HTRA1, HTRA2, HTRA3, HTT, HTT-AS, HUNK, HUS1, HVCN1, HYAL2, HYAL3, HYCC2, HYI, HYI-AS1, HYKK, HYLS1, HYMAI,
HYOU1, IAH1, IARS1, IBA57, IBA57-DT, IBTK, ICA1, ICA1L, ICAM1, ICAM3, ICAM4, ICAM4-AS1, ICAM5, ICE1, ICE2, ICMT, ICMT-DT, ID2, ID2-AS1, ID3, ID4, IDH1, IDH1-AS1, IDH3A, IDH3B,
IDH3G, IDI1, IDNK, IDS, IDUA, IER2, IER3IP1, IER5, IER5L, IFFO2, IFI27L1, IFI30, IFITM10, IFITM3, IFITM5, IFNAR1, IFNAR2, IFNGR2, IFNLR1, IFRD1, IFRD2, IFT122, IFT140, IFT20, IFT22,
IFT25, IFT27, IFT38, IFT43, IFT46, IFT52, IFT54, IFT57, IFT70A, IFT70B, IFT74, IFT80, IFT81, IFT88, IGDCC4, IGF1R, IGF2, IGF2-AS, IGF2BP1, IGF2BP2, IGF2BP3, IGF2R, IGFBP2, IGFBP5, IGFBP6,
IGFBP7, IGFBP7-AS1, IGFBPL1, IGFL4, IGFLR1, IGHMBP2, IGLON5, IGSF11, IGSF22, IGSF8, IGSF9, IHO1, IK, IKBIP, IKBKB, IKBKB-DT, IKZF1, IKZF2, IKZF3, IKZF4, IKZF5, IL10RA, IL10RB, IL11, IL11RA,
IL12A, IL12A-AS1, IL12B, IL12RB2, IL13, IL13RA1, IL15, IL15RA, IL17B, IL17D, IL17RA, IL17RB, IL17RC, IL17RD, IL17REL, IL18R1, IL1R1, IL1RAP, IL1RAPL2, IL20RA, IL23A, IL4I1, IL4R, IL5, IL5RA,
IL6, IL6R, IL6ST, IL6ST-DT, ILDR2, ILF2, ILF3, ILF3-DT, ILK, ILKAP, ILRUN, ILRUN-AS1, IMMP2L, IMMT, IMP3, IMP4, IMPA1, IMPA2, IMPACT, IMPDH1, IMPDH2, IMPG1, INAFM1, INAFM2, INAVA,
INCA1, INF2, ING1, ING2, ING2-DT, ING3, ING5, INGX, INHA, INHBA, INHBB, INIP, INKA1, INKA2, INKA2-AS1, INO80, INO80C, INO80E, INPP1, INPP4A, INPP4B, INPP5A, INPP5B, INPP5D, INPP5E,
INPP5F, INPP5K, INPPL1, INSIG1, INSIG1-DT, INSIG2, INSL3, INSM2, INSR, INSRR, INSYN1, INSYN2A, INTS1, INTS10, INTS11, INTS12, INTS13, INTS15, INTS4P1, INTS5, INTS6, INTS6-AS1, INTS6L-AS1, INTS8, INTS9,
INTU, INVS, IP6K1, IP6K2, IPMK, IPO11, IPO13, IPO4, IPO5, IPO7, IPO8, IPO9, IPO9-AS1, IPPK, IQANK1, IQCB1, IQCC, IQCE, IQCH, IQCH-AS1, IQCK, IQGAP1, IQGAP2, IQGAP3, IQSEC1,
IQSEC2, IRAG1-AS1, IRAK1, IRAK4, IREB2, IRF1, IRF2, IRF2-DT, IRF2BP1, IRF2BP2, IRF2BPL, IRF3, IRF5, IRF6, IRF7, IRF8, IRGQ, IRS1, IRS2, IRS4, IRX3, IRX4, IRX4-DT, IRX5, IRX6,
ISCA2, ISCU, ISG15, ISG20, ISG20L2, ISL1, ISL1-DT, ISL2, ISLR2, ISM1, ISM2, ISOC2, IST1, ISY1, ISY1-RAB43, ISYNA1, ITFG1, ITFG2-AS1, ITGA2, ITGA2B, ITGA3, ITGA4, ITGA5, ITGA6, ITGA7,
ITGA9, ITGA9-AS1, ITGAE, ITGAV, ITGB1, ITGB1-DT, ITGB1BP1, ITGB3, ITGB3BP, ITGB4, ITGB5, ITGB7, ITGB8, ITGB8-AS1, ITIH5, ITM2B, ITM2C, ITPA, ITPK1, ITPKB, ITPKC, ITPR1, ITPR1-DT, ITPR2, ITPR3,
ITPRID2, ITPRIP, ITPRIPL1, ITPRIPL2, ITSN2, IVD, IVNS1ABP, IZUMO2, IZUMO4, JADE1, JADE2, JAG1, JAGN1, JAK1, JAK3, JAKMIP1, JAKMIP1-DT, JARID2, JARID2-AS1, JCAD, JDP2, JKAMP, JMJD1C, JMJD1C-AS1, JMJD4,
JMJD6, JMJD7, JMJD7-PLA2G4B, JMJD8, JMY, JOSD1, JOSD2, JPH1, JPH3, JPH4, JPT1, JPT2, JPX, JRK, JRKL, JSRP1, JTB, JTB-DT, JUN, JUNB, JUND, JUP, KALRN, KANK1, KANK2,
KANK3, KANSL1, KANSL1-AS1, KANSL1L, KANSL2, KANSL3, KANTR, KARS1, KASH5, KAT14, KAT2A, KAT2B, KAT5, KAT6A, KAT6B, KAT7, KAT8, KATNA1, KATNAL1, KATNB1, KATNBL1, KATNIP, KAZALD1, KAZALD1-DT, KAZN,
KBTBD11, KBTBD11-AS1, KBTBD11-OT1, KBTBD2, KBTBD3, KBTBD4, KBTBD7, KBTBD8, KCMF1, KCNA1, KCNA2, KCNA4, KCNA5, KCNA6-AS1, KCNAB1, KCNAB2, KCNAB3, KCNB1, KCNB2, KCNC1, KCNC3, KCNC4, KCNC4-DT, KCND3, KCNE3,
KCNG3, KCNH1, KCNH2, KCNH4, KCNH5, KCNH6, KCNH8, KCNIP1, KCNIP2, KCNIP2-AS1, KCNIP3, KCNIP4, KCNJ10, KCNJ11, KCNJ2, KCNJ2-AS1, KCNJ3, KCNJ4, KCNJ5, KCNJ5-AS1, KCNJ6, KCNJ8, KCNK1, KCNK10, KCNK13,
KCNK2, KCNK3, KCNK4, KCNK4-CATSPERZ, KCNK5, KCNK6, KCNK7, KCNMA1, KCNMB4, KCNN1, KCNN2, KCNQ1, KCNQ1OT1, KCNQ2, KCNQ3, KCNQ4, KCNQ5, KCNS1, KCNS2, KCNS3, KCNT1, KCNT2, KCP, KCTD10, KCTD11,
KCTD12, KCTD13, KCTD14, KCTD15, KCTD16, KCTD17, KCTD18, KCTD19, KCTD2, KCTD20, KCTD21, KCTD21-AS1, KCTD3, KCTD5, KCTD6, KCTD7, KCTD9, KDELR1, KDELR2, KDELR3, KDF1, KDM1A, KDM1B, KDM2A, KDM2B,
KDM3A, KDM4A, KDM4B, KDM4D, KDM5A, KDM5B, KDM6A, KDM6B, KDM7A, KDM7A-DT, KDR, KDSR, KDSR-DT, KEAP1, KF456478.1, KGD4, KHDC1, KHDC1-AS1, KHDC4, KHDRBS1, KHDRBS3, KHK, KHNYN, KHSRP, KIAA0040,
KIAA0232, KIAA0319, KIAA0513, KIAA0586, KIAA0753, KIAA0825, KIAA1143, KIAA1191, KIAA1191P2, KIAA1210, KIAA1217, KIAA1328, KIAA1549, KIAA1586, KIAA1614, KIAA1671, KIAA1958, KICS2, KIDINS220, KIF11, KIF12, KIF13A, KIF14, KIF15, KIF16B,
KIF17, KIF18A, KIF18B, KIF19, KIF1A, KIF1B, KIF1C, KIF20B, KIF21A, KIF21B, KIF22, KIF23, KIF23-AS1, KIF26A, KIF26B, KIF2A, KIF2C, KIF3A, KIF3B, KIF3C, KIF4A, KIF5A, KIF7, KIF9, KIFBP,
KIFC1, KIFC2, KIFC3, KIN, KIRREL1, KIRREL2, KIRREL3, KIRREL3-AS3, KISS1R, KITLG, KIZ, KL, KLC1, KLC2, KLC3, KLC4, KLF10, KLF11, KLF13, KLF14, KLF16, KLF2, KLF2-DT, KLF3, KLF4,
KLF6, KLF7, KLHDC1, KLHDC10, KLHDC2, KLHDC3, KLHDC4, KLHDC7B, KLHDC8B, KLHDC9, KLHL11, KLHL12, KLHL13, KLHL17, KLHL18, KLHL2, KLHL20, KLHL21, KLHL25, KLHL26, KLHL27, KLHL29, KLHL32, KLHL34, KLHL35,
KLHL36, KLHL42, KLHL5, KLHL7, KLHL8, KLHL9, KLK10, KLK11, KLK6, KLLN, KLRG1, KMT2A, KMT2B, KMT2C, KMT2D, KMT2E, KMT5A, KMT5AP3, KMT5B, KMT5C, KNL1, KNOP1, KNSTRN, KNTC1, KPNA1,
KPNA2, KPNA5, KPNA6, KPNB1, KPNB1-DT, KPTN, KRABD2, KRABD3, KRABD4, KRAS, KRCC1, KREMEN2, KRI1, KRIT1, KRT10, KRT10-AS1, KRT18, KRT18P55, KRT7, KRT8, KRT87P, KRT8P12, KRTAP12-3, KRTAP5-5, KRTAP5-AS1,
KRTCAP2, KRTCAP3, KSR1, KSR2, KTN1, KTN1-AS1, KXD1, KY, KYAT1, L1CAM, L2HGDH, L3HYPDH, L3MBTL1, L3MBTL3, L3MBTL4, LACC1, LACTB, LACTB2, LACTB2-AS1, LAD1, LAGE3, LAMA2, LAMA3, LAMA5, LAMA5-AS1,
LAMB1, LAMC1, LAMC2, LAMC3, LAMP1, LAMP3, LAMTOR1, LAMTOR2, LAMTOR3, LAMTOR5, LAMTOR5-AS1, LANCL2, LANCL3, LAP3, LAPTM4B, LARGE1, LARGE1-AS1, LARP1, LARP1B, LARP1BP1, LARP4B, LARP6, LARS2, LASP1, LAT,
LATS1, LATS2, LAYN, LBH, LBHD1, LBR, LBX1-AS1, LBX2, LCA5L, LCAT, LCIIAR, LCK, LCLAT1, LCMT1, LCMT1-AS1, LCN10, LCN12, LCN2, LCOR, LCORL, LCP1, LDAF1, LDB1, LDHA, LDHAL6A,
LDHC, LDLR, LDLRAD3, LDLRAD4, LDOC1, LEF1, LEF1-AS1, LEFTY1, LEFTY2, LEKR1, LEMD1, LEMD2, LEMD3, LENG8, LENG8-AS1, LEP, LEPR, LEPROT, LEPROTL1, LETM1, LETM2, LETMD1, LETR1, LFNG, LGALS1,
LGALS3BP, LGALS4, LGALS8, LGALSL, LGI2, LGI3, LGI4, LGMN, LGR4, LGR5, LGR6, LHB, LHFPL2, LHFPL3, LHFPL5, LHFPL6, LHPP, LHX1, LHX1-DT, LHX3, LHX4, LHX6, LHX9, LIAT1, LIF-AS1,
LIF-AS2, LIFR, LIFR-AS1, LIG1, LIG3, LIG4, LIMA1, LIMD1, LIMD2, LIMK1, LIMK2, LIMS1, LIMS2, LIN28B-AS1, LIN52, LIN54, LIN9, LINC-PINT, LINC00173, LINC00200, LINC00240, LINC00327, LINC00334, LINC00351, LINC00426,
LINC00466, LINC00467, LINC00471, LINC00472, LINC00473, LINC00513, LINC00574, LINC00620, LINC00629, LINC00667, LINC00680, LINC00847, LINC00857, LINC00863, LINC00869, LINC00881, LINC00886, LINC00933, LINC00937, LINC00941, LINC01016, LINC01089, LINC01116, LINC01117, LINC01124,
LINC01126, LINC01128, LINC01132, LINC01134, LINC01140, LINC01144, LINC01145, LINC01148, LINC01159, LINC01168, LINC01194, LINC01201, LINC01231, LINC01260, LINC01266, LINC01270, LINC01273, LINC01275, LINC01285, LINC01336, LINC01356, LINC01359, LINC01381, LINC01409, LINC01431,
LINC01460, LINC01465, LINC01467, LINC01483, LINC01503, LINC01511, LINC01547, LINC01551, LINC01558, LINC01569, LINC01586, LINC01600, LINC01607, LINC01623, LINC01639, LINC01679, LINC01686, LINC01692, LINC01703, LINC01750, LINC01775, LINC01779, LINC01780, LINC01783, LINC01816,
LINC01818, LINC01844, LINC01852, LINC01902, LINC01915, LINC01962, LINC01970, LINC01978, LINC01979, LINC02018, LINC02028, LINC02166, LINC02168, LINC02175, LINC02179, LINC02202, LINC02210, LINC02226, LINC02249, LINC02307, LINC02321, LINC02323, LINC02352, LINC02356, LINC02361,
LINC02381, LINC02418, LINC02453, LINC02482, LINC02504, LINC02506, LINC02572, LINC02583, LINC02593, LINC02609, LINC02614, LINC02683, LINC02709, LINC02722, LINC02731, LINC02739, LINC02746, LINC02762, LINC02774, LINC02777, LINC02798, LINC02818, LINC02846, LINC02851, LINC02872,
LINC02875, LINC02901, LINC02980, LINC02981, LINC02983, LINC03008, LINC03009, LINC03014, LINC03015, LINC03053, LINC03057, LINC03100, LINC03143, LINC03146, LINC03235, LINGO1, LINS1, LIPA, LIPE, LIPG, LIPT1, LIPT2, LITAF, LITATS1, LKAAEAR1,
LLGL1, LLGL2, LMAN2, LMBR1, LMBR1L, LMBRD1, LMBRD2, LMCD1, LMF1, LMF1-AS1, LMF2, LMLN, LMNA, LMNB1, LMNB1-DT, LMNTD2, LMO2, LMO4, LMO7, LMO7-AS1, LMTK1, LMTK2, LMTK3, LMX1B, LMX1B-DT,
LNC-LBCS, LNCATV, LNCTAM34A, LNP1, LNPEP, LNPK, LNX2, LOC100128093, LOC100130612, LOC100287808, LOC100288637, LOC100289230, LOC100419928, LOC100505942, LOC100506235, LOC100507053, LOC100652758, LOC100996437, LOC100996660, LOC101926907, LOC101927344, LOC101927609, LOC101927687, LOC101927702, LOC101927708,
LOC101927793, LOC101927993, LOC101928053, LOC101928188, LOC101928295, LOC101928335, LOC101928782, LOC101928796, LOC101928965, LOC101929073, LOC101929270, LOC101929536, LOC101929566, LOC101929609, LOC102723324, LOC102723834, LOC102724023, LOC102724087, LOC102724135, LOC102724159, LOC105369147, LOC105369167, LOC105369728, LOC105369885, LOC105370103,
LOC105370645, LOC105370670, LOC105370921, LOC105370941, LOC105370947, LOC105371083, LOC105371240, LOC105371430, LOC105371762, LOC105371899, LOC105372068, LOC105372165, LOC105372295, LOC105372430, LOC105372558, LOC105372705, LOC105372710, LOC105372725, LOC105372969, LOC105372988, LOC105373974, LOC105374328, LOC105374655, LOC105374796, LOC105374971,
LOC105375610, LOC105376060, LOC105377155, LOC107984643, LOC107984851, LOC107984918, LOC107984948, LOC107985020, LOC107985532, LOC107986277, LOC107987282, LOC112268270, LOC115308161, LOC122526780, LOC124900187, LOC124900188, LOC124900193, LOC124900217, LOC124900275, LOC124900339, LOC124900372, LOC124900430, LOC124901355, LOC124901405, LOC124902280,
LOC124902769, LOC124903031, LOC124903398, LOC124903629, LOC124903667, LOC124903670, LOC124903750, LOC124903852, LOC124903931, LOC124904048, LOC124904072, LOC124904154, LOC124904411, LOC124904522, LOC124904535, LOC124904544, LOC124904642, LOC124904695, LOC124904795, LOC124904890, LOC124904917, LOC124905068, LOC124905119, LOC124905134, LOC124905176,
LOC124905258, LOC124906712, LOC124907725, LOC124907880, LOC124907890, LOC124909376, LOC127814295, LOC283683, LOC339966, LOC375196, LOC388282, LOC390251, LOC392145, LOC400622, LOC400627, LOC401442, LOC442497, LOC642361, LOC729732, LOC730098, LOC780529, LOH12CR2, LONP1, LONP2, LONRF1,
LONRF3, LOX, LOXL1, LOXL1-AS1, LOXL2, LOXL3, LOXL4, LPAR1, LPAR2, LPAR3, LPCAT1, LPCAT3, LPCAT4, LPGAT1, LPGAT1-AS1, LPIN1, LPIN3, LPP, LPP-AS2, LPXN, LRAT, LRATD1, LRATD2, LRBA, LRCH1,
LRCH4, LRFN2, LRFN3, LRFN4, LRFN5, LRIF1, LRIG2, LRIG2-DT, LRIG3, LRIG3-DT, LRP1, LRP10, LRP12, LRP2BP, LRP3, LRP4, LRP4-AS1, LRP5, LRP6, LRP8, LRR1, LRRC1, LRRC14, LRRC2, LRRC20,
LRRC23, LRRC24, LRRC27, LRRC28, LRRC3-DT, LRRC32, LRRC34, LRRC36, LRRC37A3, LRRC37A5P, LRRC37A6P, LRRC37A7P, LRRC37B, LRRC38, LRRC4, LRRC40, LRRC41, LRRC42, LRRC43, LRRC45, LRRC49, LRRC4B, LRRC51, LRRC56, LRRC57,
LRRC59, LRRC61, LRRC63, LRRC7, LRRC71, LRRC73, LRRC74B, LRRC75A, LRRC75B, LRRC78P, LRRC8A, LRRC8B, LRRC8C, LRRC8C-DT, LRRC8D, LRRC8E, LRRC9, LRRCC1, LRRD1, LRRFIP1, LRRFIP2, LRRIQ3, LRRK1, LRRK2, LRRN1,
LRRN2, LRSAM1, LRWD1, LSG1, LSM1, LSM10, LSM12, LSM14A, LSM14B, LSM2, LSM3, LSM4, LSM5, LSM6, LSM7, LSM8, LSP1, LSR, LSS, LTA4H, LTAP1, LTB4R, LTBP2, LTBP3, LTBP4,
LTBR, LTC4S, LTN1, LTO1, LTV1, LUC7L, LUC7L2, LUC7L3, LURAP1, LURAP1L-AS1, LUZP1, LY6D, LY6G5C, LY6H, LY6K, LY6S-AS1, LYAR, LYL1, LYNX1, LYPD1, LYPD4, LYPD6, LYPLA1, LYPLA2, LYPLAL1,
LYPLAL1-DT, LYRM1, LYRM2, LYRM4, LYRM9, LYSET, LYSMD2, LYSMD3, LYSMD4, LYST, LZIC, LZTFL1, LZTR1, LZTS1, LZTS2, LZTS3, M6PR, MACF1, MACIR, MACO1, MACROD1, MACROD2, MACROH2A1, MACROH2A2, MAD2L1,
MAD2L1BP, MAD2L2, MADCAM1, MADD, MAEA, MAEL, MAF, MAF1, MAFB, MAFF, MAFG, MAFG-AS1, MAFK, MAFTRR, MAG, MAGED2, MAGEF1, MAGI1, MAGI2, MAGI2-AS3, MAGI3, MAGIX, MAGOH, MAGOH-DT, MAHAC,
MAIP1, MAJIN, MAK, MAK16, MAL2, MALAT1, MALSU1, MALT1, MAMDC4, MAML1, MAML3, MAMLD1, MAMSTR, MAN1A1, MAN1A2, MAN1B1, MAN1B1-DT, MAN2A1, MAN2A2, MAN2B1, MAN2B2, MAN2C1, MANBA, MANBAL, MANEA,
MANEA-DT, MANEAL, MANF, MANSC1, MAOA, MAOB, MAP1A, MAP1B, MAP1LC3A, MAP1LC3B, MAP1S, MAP2, MAP2K2, MAP2K3, MAP2K4, MAP2K5, MAP2K5-DT, MAP2K7, MAP3K1, MAP3K10, MAP3K11, MAP3K12, MAP3K15, MAP3K2, MAP3K2-DT,
MAP3K20, MAP3K21, MAP3K3, MAP3K4, MAP3K5, MAP3K6, MAP3K7, MAP3K9, MAP3K9-DT, MAP4, MAP4K1, MAP4K1-AS1, MAP4K2, MAP4K3, MAP4K3-DT, MAP4K4, MAP4K5, MAP6, MAP6D1, MAP7-AS1, MAP7D1, MAPDA, MAPK1, MAPK10, MAPK11,
MAPK12, MAPK13, MAPK14, MAPK15, MAPK1IP1L, MAPK3, MAPK6, MAPK6-DT, MAPK7, MAPK8, MAPK8IP1, MAPK8IP2, MAPK8IP3, MAPK9, MAPK9-DT, MAPKAP1, MAPKAPK2, MAPKAPK3, MAPKAPK5, MAPKAPK5-AS1, MAPKBP1, MAPRE1, MAPRE2, MAPRE3, MAPT,
MAPT-IT1, MARCHF10, MARCHF10-DT, MARCHF11, MARCHF2, MARCHF3, MARCHF4, MARCHF5, MARCHF6, MARCHF6-DT, MARCHF7, MARCHF8, MARCHF9, MARCKS, MARF1, MARK1, MARK2, MARK3, MARK4, MARS1, MARS2, MARVELD1, MARVELD2, MASCRNA, MAST1,
MAST2, MAST3, MAST4, MASTL, MAT2A, MAT2B, MATCAP1, MATCAP2, MATK, MATN2, MATN3, MATR3, MAU2, MAVS, MAX, MAZ, MBD1, MBD2, MBD3, MBD4, MBD6, MBL1P, MBLAC2, MBNL1, MBNL3,
MBOAT1, MBOAT2, MBOAT7, MBP, MBTD1, MBTPS1, MCAM, MCAT, MCCC1, MCCC2, MCEE, MCF2, MCF2L, MCF2L2, MCFD2, MCHR1, MCIDAS, MCL1, MCM10, MCM2, MCM3AP, MCM3AP-AS1, MCM4, MCM5, MCM6,
MCM7, MCM8, MCM8-AS1, MCM9, MCMBP, MCMDC2, MCOLN1, MCOLN2, MCOLN3, MCPH1, MCPH1-DT, MCRIP1, MCRIP2, MCTP1, MCTP2, MCU, MCUB, MDC1, MDFIC, MDGA1, MDGA2, MDH2, MDK, MDM2, MDM4,
MDN1, ME1, ME3, MEA1, MEAF6, MEAK7, MECP2, MECR, MED12, MED12L, MED13, MED13L, MED14, MED15, MED16, MED17, MED18, MED19, MED20, MED22, MED23, MED25, MED26, MED29, MED30

Factor: NCAPH2 (non-SMC condensin II complex subunit H2)
